Regulator: Per1 (period circadian clock 1)
Species: Mus musculus
Database: RegNetwork

Targets (30):
Bmal1, Nono, Npas2, Skp1, Csnk1e, Nfe2, Ncoa3, Per1, Cul1, Nr1d2, Rbx1-ps, Pth, Usp2, Cry1, Tlx3, Ubc, Rbx1, Per2, Sfpq, Cry2, Sin3a, Btrc, Rbm4, Clock, Per3,
Foxp1, Ewsr1, Timeless, Fbxw11, Csnk1d
